Organism: Homo sapiens
Source: Enrichr library Cancer Cell Line Encyclopedia
Set type: genes highly expressed in a cancer cell line relative to other lines
Resource: https://portals.broadinstitute.org/ccle/home

Genes (61):
SUGCT, LOC100506457, GRIA3, RSPO3, KLHL4, LSMEM1, IFNA5, LRP1B, KRTAP1-1, CCL8, FAP, COL8A2, CSMD2, DUOXA2, MAFB, ASB11, PLXDC1, MMP3, VCAM1, ASTN1, CCN4, MFAP4, TDO2, PCDHGC3, CRYGS,
PCDHB7, CH25H, CRMA, GDF5, LINC01551, PTGFR, ANGPT2, CLEC1A, C3AR1, TIMP4, C11orf40, DRAXIN, MIR9-2HG, KIAA1755, LOC643529, MMP11, RAMP3, PCDHGA11, ZNF385D, COL6A1, PAMR1, OLFML2B, CHI3L1, PCDHGC5, LRRC17,
FLCN, RASD2, TCEAL7, NDP, CCDC102B, HTR2A, COLEC12, CADPS, C1orf94, KRTAP1-5, RNF112

Set: CAS1 CENTRAL NERVOUS SYSTEM
